sucrose transmembrane transporter activity
Drosophila melanogaster, Gene Ontology annotations

Enables the transfer of sucrose from one side of a membrane to the other. Sucrose is the disaccharide O-beta-D-fructofuranosyl-(2->1)-alpha-D-glucopyranoside, a sweet-tasting, non-reducing sugar isolated industrially from sugar beet or sugar cane.

Identifier: GO:0008515
Synonyms: sucrose permease (PTS) activity
Parent terms: is a disaccharide transmembrane transporter activity
Child terms with annotated genes: sucrose:monoatomic cation symporter activity (2)
Aspect: molecular function
Evidence codes: IDA direct assay

Genes annotated directly (1):
- Slc45-1 (Solute carrier family 45 member 1): enables, IDA PMID:21586609

Further genes annotated to more specific terms (1):
lovit
